tRNA (guanine(10)-N2)-methyltransferase activity
Nakaseomyces glabratus CBS 138, Gene Ontology annotations

Catalysis of the reaction: guanosine(10) in tRNA + S-adenosyl-L-methionine = H+ + N(2)-methylguanosine(10) in tRNA + S-adenosyl-L-homocysteine.

Identifier: GO:0160102
Synonyms: tRNA (guanine(10)-N(2))-methyltransferase activity; tRNA (guanosine(10)-N(2))-methyltransferase activity
Parent terms: is a N-methyltransferase activity; is a tRNA (guanine) methyltransferase activity
Aspect: molecular function
Evidence codes: IEA electronic annotation

Genes annotated directly (1):
- CAGL0B01881g: enables, IEA
